# periodontitis

Organism: Homo sapiens
Source: Harmonizome dataset GeneRIF Biological Term Annotations
Set type: biological term
Association: gene-biological term associations from literature-supported statements describing functions of genes
Measurement: association by literature curation

Inflammation and loss of connective tissues supporting or surrounding the teeth. This may involve any part of the PERIODONTIUM. Periodontitis is currently classified by disease progression (CHRONIC PERIODONTITIS; AGGRESSIVE PERIODONTITIS) instead of age of onset. (From 1999 International Workshop for a Classification of Periodontal Diseases and Conditions, American Academy of Periodontology) (Experimental Factor Ontology, EFO_0000649)

Genes (164):
CDKN2B, TNFSF11, FCGR3A, SFTPD, CCL2, SELE, CD28, PROM1, SLC6A4, CTLA4, SP1, NOD1, IL1R1, ALDH2, MPO, IL6, IL2RA, MMP1, CD14, NOS2, MIR520D, RETN, CYP1A1, ADM, NAMPT,
IL12A, PRKRA, ACE, MMP2, S100A8, IL10, MIR130A, F3, DEFB4A, IL2, HLA-B, IFNL1, CYBA, CD180, FOXP3, DEFB1, GSTM1, TNFSF13B, LYZ, IL1RN, TLR4, IL24, CDKN2B-AS1, CXCL8, HCN2,
FCGR3B, MMP9, MBL2, FPR1, THNSL2, SLC23A1, MIRLET7A1, C5, BRAF, VDR, IL1B, CCL18, DEFA3, RIPK2, CDH1, CSF1, VEGFA, PAFAH1B1, PPARG, FCGR2B, TLR2, TIMP1, BGLAP, HLA-DQB1, IL1R2,
GLT6D1, CSF2, SOCS1, IL18, CCR2, IL17A, FGF2, AGT, IGFBP3, CCR5, ADAM17, HTN3, CD40LG, PECAM1, NOD2, CCL5, CAMP, STAT1, IRF4, NR1I2, AGTR1, TANK, IL12B, IL17RA, DEFA1,
IGF1, DMP1, NFKB1, GSTT1, FGB, INPP5D, DGKA, CXCR2, CXCR1, CTSC, BRINP3, EIF2AK2, BCL2, IL1A, TGFB1, IL16, EBI3, TNF, SMC3, HP, MICA, PTGS2, IL12RB2, NFATC1, ODC1,
CDKN2A, TLR9, S100A12, HLA-A, CXCL6, HLA-DRB1, LTF, IL4, ELANE, AQP3, SERPINE1, C4B, HLA-DQA1, ESR1, IFIH1, F2RL1, ORM1, ENG, CCL7, CD4, PLAT, MMP8, TNFRSF11A, OSM, IFNG,
SLAMF7, MUC7, PDPN, FCGR2A, C4A, IL11, AGER, IL4R, CRP, TNFRSF11B, MMP12, IL13, TIMP2, MMP3
